histone H3K18ac reader activity
Mus musculus, Gene Ontology annotations

A histone reader that recognizes a histone H3 acetylated at lysine 18.

Identifier: GO:0140044
Parent terms: is a histone H3 reader activity
Aspect: molecular function
Evidence codes: IEA electronic annotation; ISO sequence orthology; ISS sequence or structural similarity

Genes annotated directly (2):
- Mllt3 (myeloid/lymphoid or mixed-lineage leukemia; translocated to, 3): enables, IEA
- Yeats4 (YEATS domain containing 4): enables, ISS; IEA; ISO
